# mRNA 5'-splice site recognition

Organism: Rattus norvegicus
Source: Gene Ontology annotations
Aspect: biological process
Evidence codes: IBA biological aspect of ancestor; IEA electronic annotation; ISO sequence orthology; ISS sequence or structural similarity

Recognition of the intron 5'-splice site by components of the assembling spliceosome.

Genes annotated directly (7):
- LOC120099250 (U1 small nuclear ribonucleoprotein C-like): involved in, IEA; IBA
- Prpf39 (pre-mRNA processing factor 39): involved in, IBA
- Psip1 (PC4 and SRSF1 interacting protein 1): involved in, ISS; ISO
- Sfswap (splicing factor SWAP): acts upstream of or within, ISO | involved in, IBA
- Snrpc (small nuclear ribonucleoprotein polypeptide C): involved in, IEA; IBA
- Srsf1 (serine and arginine rich splicing factor 1): involved in, ISO
- Srsf12 (serine and arginine rich splicing factor 12): involved in, IEA; ISO

Genes annotated directly: involved in, IEA (90):
Rnu1-136, LOC120100156, Rnu1-39, Rnvu1-2a, Rnvu1-34, LOC120099436, LOC120095751, LOC120093302, LOC120099527, Rnvu1-15, LOC120103286, LOC120098406, LOC120095418, LOC120099425, Rnvu1-33l1, Rnvu1-4, LOC120096753, LOC120093335, LOC120095465, LOC120097274, Rnu1-24, LOC120103235, LOC120096423, LOC120097590, LOC120093346,
LOC120100178, Rnu6atac, LOC120096835, LOC120094905, LOC120101383, LOC120096461, LOC120093379, LOC120094945, Rnu1-149, LOC120093324, Rnvu1-6, LOC120093313, Rnu1-140, LOC120102023, LOC120102657, LOC120103202, LOC120102097, LOC120097275, Rnvu1-17, LOC120101369, LOC120095432, LOC120102096, Rnvu1-27, LOC120102668, LOC120094525,
Rnu1-80, U1, LOC120101322, LOC120102644, LOC120094938, LOC120093953, LOC120101355, LOC120099466, LOC120103354, LOC120101333, LOC120099458, LOC120101299, LOC120099526, Rnu1-83, LOC120098443, LOC120098041, LOC120093291, LOC120095762, Rnu11-3, LOC120094894, LOC120095385, LOC120101367, LOC120098346, LOC120101288, LOC120101310,
LOC120095407, LOC120097629, LOC120102679, LOC120093427, LOC120094898, LOC120102001, LOC120101379, LOC120093942, LOC120094020, LOC120097302, LOC120097291, LOC120093963, LOC120101381, LOC120094884, LOC120095396

Identifier: GO:0000395
Synonyms: nuclear mRNA 5' splice site recognition; nuclear mRNA 5'-splice site recognition
Parent terms: is a mRNA splice site recognition; part of mRNA cis splicing, via spliceosome
